MDH1
Homo sapiens, Harmonizome dataset Pathway Commons Protein-Protein Interactions

malate dehydrogenase 1, NAD (soluble). Malate dehydrogenase catalyzes the reversible oxidation of malate to oxaloacetate, utilizing the NAD/NADH cofactor system in the citric acid cycle. The protein encoded by this gene is localized to the cytoplasm and may play pivotal roles in the malate-aspartate shuttle that operates in the metabolic coordination between cytosol and mitochondria. Alternatively spliced transcript variants encoding distinct isoforms have been found for this gene.[provided by RefSeq, Nov 2010] (NCBI Entrez Gene Database, 4190)

Link: http://www.ncbi.nlm.nih.gov/gene/4190
Set type: interacting protein
Association: protein-protein associations from low-throughput or high-throughput protein-protein interaction data
Measurement: association by data aggregation

Genes (229):
GSTM1, NEFM, GNAI2, RPS4X, PEBP1, PRDX6, UCHL1, MYH9, TRIM21, EGFR, TUBB8, EIF3M, UBA1, ATG16L1, ATG16L2, CPLX1, CALCOCO2, HSPA9, PRKN, DRC4, RPL5, GPD1, GRB10, PPP3R1, PSMB6,
SH3GLB1, CAB39, HSPA8, FH, SVOPL, CALM1, PKM, HSPA5, CALU, PGM1, FLNC, NAP1L1, UBC, HSP90AB1, SYN2, EEF2, SMN2, QDPR, CRISPLD2, ATP5F1A, MAX, UBE2V1, NANS, PRDX1, RRBP1,
GPC4, RPS3A, RAB3C, UBE2K, ONECUT1, SLC5A3, MAG, PCP4, SEC16A, DSG1, TERF1, PSMA3, PSMB2, ALDOA, XPO1, BPNT1, NUMA1, SH3BGRL2, IQGAP3, TUBB3, ENO3, GAPDH, TERF2IP, ATG5, CNTNAP2,
EXOC1, ACTN1, MYC, HADHA, TUBA4A, NUDT3, BOLA2, LDHAL6A, IQCB1, SKP1, MPP3, TCP1, CKM, XPOT, YBX1, ANKAR, IARS2, MYO1C, IGHA1, HSPH1, MRPL16, ITGA11, TAF1, CDIPT, RAB1A,
PSMA6, LDHA, PCDH18, HSPA1B, GDI1, TUBA1B, CKB, FLG2, ANXA2, GEMIN2, ATG3, PSMA7, VAMP2, GUK1, SPTAN1, TUBA1C, CNN3, FBXO2, CALB1, AARS1, PSMA1, PSMA5, MSR1, TECPR1, NHERF1,
RCN2, TUBB2A, CEP290, TP53, PSMD1, FASN, DNM1, STXBP1, FYCO1, FLNA, GDI2, TUBB, PGK1, RPLP0, FAR1, EMD, PGAM1, SGPL1, RPSA, NUP188, UBE3B, PTPN11, IGHG1, PSMA2, EIF3H,
ASPH, THBS1, MYG1, TPI1, PSMB5, PRDX5, PGD, HNRNPA2B1, DPYSL2, PSMB3, OXCT1, GEMIN4, ERC2, MAP1B, MAPRE1, DTD1, LTN1, FSCN1, HSP90AA1, ACTB, ECH1, EDARADD, IGKV1-5, LOX, TWF2,
PEA15, PFDN2, PSMA4, NEDD8, YWHAB, ATP1A1, ALB, HNF4A, RNH1, RPL7, PAFAH1B1, PSMB1, EXOC4, MTHFD1, DSP, DCD, SPATA24, ATP6V1G2, HRNR, CKMT1A, LPCAT2, SQOR, PSMB7, TUBB4B, HSPA6,
DDAH1, AKT1, SDHA, GNAI1, SLC25A3, ESD, RPS6, EEF1A1, ACTG1, HIRIP3, ANGPT2, DYNLL1, HNRNPF, HBA2, TUBA1A, FUS, RAB14, TPM3, PRKDC, DNAJA1, SERPINH1, RAB35, EIF5A, TUBB6, HSPB1,
HADHB, PSAT1, TUBA4B, PCP4L1
